Organism: Homo sapiens
Source: Enrichr library Rare Diseases GeneRIF ARCHS4 Predictions
Set type: genes associated with a disease
Resource: https://www.ncbi.nlm.nih.gov/gene/about-generif

Genes (200):
TLR8, ADGRE5, MYO9B, PILRA, PPM1M, RAC2, ARHGAP45, R3HDM4, FMNL1, RPS6KA1, LSP1, CYTH1, C5AR1, TNFAIP2, TRAF3IP3, EVI2B, STAT5A, ZC3H12A, GMIP, ARAP1, IL17RA, APOBR, LCP1, STAT5B, STX11,
DHX58, CD48, LYN, ARHGDIB, ARHGEF1, SUN2, UNC13D, TMC8, STK40, SELL, NCF1, WAS, ARHGAP27, HLA-A, ADORA2A, TAP1, LILRB2, CD4, CASP4, STAT6, ADGRE2, SLC43A2, TAGAP, MYD88, ELF4,
PIK3R5, HLA-E, ITGAL, CD3E, LIMD2, LILRB3, RNF166, TYROBP, GPSM3, NFAM1, DOK3, MYO1G, VSIR, NLRC5, OSCAR, RASSF5, WIPF1, JAK3, PLEK, LITAF, RELB, TCIRG1, TGFB1, DOK2, IL6R,
ARHGAP30, FERMT3, HLA-C, DENND1C, SH3BP1, RNF19B, RHOG, CSF2RB, LRRC25, AQP9, CORO1A, SPI1, DEF6, NCKAP1L, LAPTM5, SIGLEC9, MYO1F, NCF2, DOCK2, CORO7, EMP3, LCP2, STK10, TBXAS1, CD37,
RUNX3, GBP2, NINJ1, TLR2, ABTB1, GMFG, TMC6, FGR, TNFAIP8, RASAL3, NFKB1, IL10RA, PSTPIP1, NCF4, TBC1D10C, PSTPIP2, TNFRSF14, DOCK8, CYBA, MOB3A, CTSS, TNFRSF1B, RASGRP2, PTPN6, CCND3,
PTAFR, TRAF1, CDC42SE1, SHKBP1, GNAI2, PLEKHO2, AOAH, NCF1C, EFHD2, ICAM3, CD53, ARRB2, IL16, INPP5D, ADCY7, NOD2, PIK3CD, PLCB2, RGS14, GRK2, COTL1, SMAP2, LRCH4, SELPLG, NCF1B,
ADAM8, NFKB2, TYMP, VASP, APBB1IP, MAN2B1, C11orf21, HCK, RIN3, VAV1, AP5B1, STXBP2, TNIP1, HLA-B, PSD4, CCR5, GRK6, ARHGAP25, LILRB1, BCL3, SIPA1, PPP1R18, AKNA, PRKCD, PARVG,
SBNO2, CSK, CYTH4, LGALS9, THEMIS2, ARHGAP9, ACAP1, PRKCH, ARHGAP4, FGD3, IRF1, MX2, CFP, EHD1, ARPC1B, IKZF1, GPR132, HCLS1, CCDC88B, PTPRC, LILRA6, DPEP2, NBEAL2, ITGAX, SASH3

Gene list: Virus associated hemophagocytic syndrome
